# mmu-miR-465d-3p

Organism: Mus musculus
Source: DIANA-TarBase v9

Targets supported by HITS-CLIP (5):
- Gan (giant axonal neuropathy)
- H4c14 (H4 clustered histone 14)
- Psme4 (proteasome (prosome, macropain) activator subunit 4)
- Suz12 (SUZ12 polycomb repressive complex 2 subunit)
- Tes (testin LIM domain protein)
